# Lymphoma_Chng09_174genes

Organism: Homo sapiens
Source: GeneSigDB
Tissue: Lymphoma
Study organism: Human
Platform: affy_U133Plus2
Source paper: PMID 18974375, TableS5b1

Table S5b. Differentially expressed genes between MALT with and without translocations involving MALT1-Genes Downregulated in MALT1 Translocated Cases

Genes (137):
SCAMP5, PDIA5, SMCO4, FBXO43, CXCL12, DEF8, SPAG4, RASSF4, KCNIP2, PRDX4, NUCB2, RP11-884K10.5, CRTAP, NCAM1, CCDC88A, KDELR3, RP11-1280I22.1, SLC41A2, HSPA13, SIL1, TXNDC11, FCGR1A, SEC24D, HOXB7, DHRS9,
LOXL3, RPN1, LZTS1, SEC11C, XK, SPON2, CHST2, XBP1, H1-10, SPCS3, CD38, WIPI1, ANKRD36B, P2RY12, WNT5B, UGGT1, DNAJC1, FLYWCH2, HDGFL1, RTN3, ICA1, ATF5, FAM194C, MAP3K12, PRDM1,
RPN2, IGLV6-57, ANKRD36BP2, EPHA4, DNAJB9, USO1, SLAMF7, SSR4, FKBP11, FNDC3B, FICD, TMEM184B, SEL1L, SPATA22, RYBP, AC073610.5, ELL2, THEMIS2, SURF4, KCNN3, SRPRB, NAV1, KDELR1, P4HB, PAQR6,
FER1L4, NLN, ACO1, TOMM40L, LINC01503, PPIB, DOK5, DDX50, RRBP1, TMED10, AC007182.1, GLRX, HSPA5, PDK1, SNCA, TNIK, IL6R, SSR3, MAPKAPK3, LIPG, SEMA4A, PDIA3, TLR8, CCDC63, ERLEC1,
ACSM2B, TRPS1, HYOU1, BPNT2, AC023024.1, BCAT1, ADA, TRAM2, P2RX7, PLIN5, ACP2, MEI1, KDELR2, FLT3, MANF, HSP90B1, IGF1, MIXL1, MIAT, EPOR, COL15A1, VDR, PRR5L, PPOX, DERL3,
MOGS, HDLBP, CPEB4, SLC1A4, ISL2, MGAT2, MAN1C1, CHPF, PLPP5, GABRB2, LILRA6, GGTA1P
